holoprosencephaly 1
Rattus norvegicus, Rat Genome Database disease ontology annotations

A holoprosencephaly that has material basis in variation in the chromosome region 21q22.3.

Identifier: DOID:0110881
Synonyms: cyclopia; HPE1
Parent terms: is a autosomal dominant disease; is a holoprosencephaly
Evidence codes: ISO sequence orthology

Genes annotated directly (1):
- Fgf8 (fibroblast growth factor 8): ISO from ClinVar PMID:18596921
